regulation of norepinephrine secretion
Mus musculus, Gene Ontology annotations

Any process that modulates the frequency, rate or extent of the regulated release of norepinephrine.

Identifier: GO:0014061
Synonyms: regulation of noradrenaline secretion
Parent terms: is a regulation of catecholamine secretion
Regulates: regulates norepinephrine secretion
Child terms with annotated genes: negative regulation of norepinephrine secretion (11); positive regulation of norepinephrine secretion (7)
Aspect: biological process
Evidence codes: IEA electronic annotation; IMP mutant phenotype; ISO sequence orthology

Genes annotated directly (5):
- Hrh3 (histamine receptor H3): involved in, ISO
- Adora2a (adenosine A2a receptor): involved in, ISO; IEA
- Adora3 (adenosine A3 receptor): involved in, ISO
- Ptger3 (prostaglandin E receptor 3 (subtype EP3)): involved in, ISO
- Chrna7 (cholinergic receptor, nicotinic, alpha polypeptide 7): acts upstream of or within, IMP (regulates norepinephrine secretion) PMID:10942027

Further genes annotated to more specific terms (17):
- Oxtr (oxytocin receptor)
- Ptgs1 (prostaglandin-endoperoxide synthase 1)
- Crh (corticotropin releasing hormone)
- Stx1a (syntaxin 1A (brain))
- Ghsr (growth hormone secretagogue receptor)
- Adra2a (adrenergic receptor, alpha 2a)
- Adora2b (adenosine A2b receptor)
- P2ry12 (purinergic receptor P2Y, G-protein coupled 12)
- Kcnb1 (potassium voltage gated channel, Shab-related subfamily, member 1)
- Plcd1 (phospholipase C, delta 1)
- Adra2c (adrenergic receptor, alpha 2c)
- Hc (hemolytic complement)
- Oxt (oxytocin)
- Agt (angiotensinogen)
- Agtr2 (angiotensin II receptor, type 2)
- P2ry1 (purinergic receptor P2Y, G-protein coupled 1)
- Crhr2 (corticotropin releasing hormone receptor 2)
